Set: Hedgehog signaling pathway
Species: Homo sapiens
Database: Enrichr library BioPlanet 2019
Set type: genes taking part in a curated pathway
Resource: https://tripod.nih.gov/bioplanet/

Genes (70):
ARL13B ARRB2 BMAL1 BMP2 BMP4 BMP5 BMP6 BMP7 BMP8A BMP8B BOC BTRC CDON CSNK1A1 CSNK1A1L CSNK1D CSNK1E CSNK1G1 CSNK1G2 CSNK1G3 DHH DISP1 FBXW11 GAS1 GLI1
GLI2 GLI3 GRK2 GSK3B HHIP IFT172 IFT88 IHH KIF3A KIF7 LRP2 PRKACA PRKACB PRKACG PRKX PTCH1 PTCH2 RAB23 SAP18 SHH SIN3A SMO SOX9 STK36 SUFU
WNT1 WNT10A WNT10B WNT11 WNT16 WNT2 WNT2B WNT3 WNT3A WNT4 WNT5A WNT5B WNT6 WNT7A WNT7B WNT8A WNT8B WNT9A WNT9B ZIC2
